GO term: negative regulation of CD4-positive, alpha-beta T cell proliferation
Species: Canis lupus familiaris
Database: Gene Ontology annotations
Description: Any process that stops, prevents or reduces the frequency, rate or extent of CD4-positive, alpha-beta T cell proliferation.
Identifier: GO:2000562
Parent terms: is a negative regulation of alpha-beta T cell proliferation; is a negative regulation of CD4-positive, alpha-beta T cell activation; is a regulation of CD4-positive, alpha-beta T cell proliferation
Regulates: negatively regulates CD4-positive, alpha-beta T cell proliferation
Aspect: biological process
Evidence codes: IBA biological aspect of ancestor; IEA electronic annotation

Genes annotated directly (5):
- LGALS9 (galectin 9): involved in, IBA; IEA
- VSIR (V-set immunoregulatory receptor): involved in, IEA
- LOC106559612 (T-cell-interacting, activating receptor on myeloid cells protein 1-like): involved in, IBA
- LOC484314 (T-cell-interacting, activating receptor on myeloid cells protein 1-like): involved in, IBA
- LOC119875990 (T-cell-interacting, activating receptor on myeloid cells protein 1-like): involved in, IBA
